Optic Atrophy, Hereditary, Leber
Homo sapiens, Enrichr library DisGeNET

Set type: genes associated with a disease
Resource: https://www.disgenet.org

Genes (68):
- ABCA4 (ATP binding cassette subfamily A member 4)
- ACTB (actin beta)
- ADI1 (acireductone dioxygenase 1)
- AIPL1 (AIP like 1 HSP90 co-chaperone)
- AKR1B1 (aldo-keto reductase family 1 member B)
- AMD1 (adenosylmethionine decarboxylase 1)
- AMD1P2 (adenosylmethionine decarboxylase 1 pseudogene 2)
- AQP4 (aquaporin 4)
- CASP3 (caspase 3)
- CEP290 (centrosomal protein 290)
- CRYZ (crystallin zeta)
- CSF2 (colony stimulating factor 2)
- ENDOG (endonuclease G)
- ENO2 (enolase 2)
- EPHX1 (epoxide hydrolase 1)
- ESR2 (estrogen receptor 2)
- FXN (frataxin)
- GGT1 (gamma-glutamyltransferase 1)
- GGT2P (gamma-glutamyltransferase 2, pseudogene)
- GGTLC3 (gamma-glutamyltransferase light chain family member 3)
- GGTLC4P (gamma-glutamyltransferase light chain 4 pseudogene)
- GGTLC5P (gamma-glutamyltransferase light chain 5 pseudogene)
- GLIS3 (GLIS family zinc finger 3)
- GSR (glutathione-disulfide reductase)
- HSD17B6 (hydroxysteroid 17-beta dehydrogenase 6)
- IL1A (interleukin 1 alpha)
- IL1B (interleukin 1 beta)
- KRT10 (keratin 10)
- LAMC2 (laminin subunit gamma 2)
- LRAT (lecithin retinol acyltransferase)
- MAPT (microtubule associated protein tau)
- MAS1 (MAS1 proto-oncogene, G protein-coupled receptor)
- MFN2 (mitofusin 2)
- MT-ATP6 (mitochondrially encoded ATP synthase 6)
- MT-CO1 (mitochondrially encoded cytochrome c oxidase I)
- MT-CO3 (mitochondrially encoded cytochrome c oxidase III)
- MT-CYB (mitochondrially encoded cytochrome b)
- MT-ND1 (mitochondrially encoded NADH dehydrogenase 1)
- MT-ND2 (mitochondrially encoded NADH dehydrogenase 2)
- MT-ND4 (mitochondrially encoded NADH dehydrogenase 4)
- MT-ND4L (mitochondrially encoded NADH 4L dehydrogenase)
- MT-ND5 (mitochondrially encoded NADH dehydrogenase 5)
- MT-ND6 (mitochondrially encoded NADH dehydrogenase 6)
- MT-TC (mitochondrially encoded tRNA cysteine)
- MT-TF (mitochondrially encoded tRNA phenylalanine)
- NDUFA1 (NADH:ubiquinone oxidoreductase subunit A1)
- NDUFS2 (NADH:ubiquinone oxidoreductase core subunit S2)
- NPTX2 (neuronal pentraxin 2)
- OPA1 (OPA1 mitochondrial dynamin like GTPase)
- OPA3 (outer mitochondrial membrane lipid metabolism regulator OPA3)
- OPTN (optineurin)
- PARL (presenilin associated rhomboid like)
- PGD (phosphogluconate dehydrogenase)
- PLXNA2 (plexin A2)
- POTEF (POTE ankyrin domain family member F)
- RB1 (RB transcriptional corepressor 1)
- RP2 (RP2 activator of ARL3 GTPase)
- RPE65 (retinoid isomerohydrolase RPE65)
- RPGRIP1 (RPGR interacting protein 1)
- SOD1 (superoxide dismutase 1)
- SOD2 (superoxide dismutase 2)
- TAP2 (transporter 2, ATP binding cassette subfamily B member)
- TFAM (transcription factor A, mitochondrial)
- TFPI (tissue factor pathway inhibitor)
- TP53 (tumor protein p53)
- TXNRD1 (thioredoxin reductase 1)
- YARS1 (tyrosyl-tRNA synthetase 1)
- YARS2 (tyrosyl-tRNA synthetase 2)
